# DENND4A (DENN domain containing 4A)

Organism: Homo sapiens
Source: RegNetwork

Targets (2):
- YWHAG (tyrosine 3-monooxygenase/tryptophan 5-monooxygenase activation protein gamma)
- ERBB2 (erb-b2 receptor tyrosine kinase 2)
